# Hoxc13 (homeobox C13)

Organism: Mus musculus
Source: TFLink, small-scale evidence

Targets (4):
- Dsg4 (desmoglein 4): inferred by curator [TRRUST]; PMID 29087512, 19683850
- Foxq1 (forkhead box Q1): inferred by curator [TRRUST]; PMID 29087512, 16835220
- Krtap19-2 (keratin associated protein 19-2): inferred by curator [TRED]; PMID 17202159
- Spi1 (Spi-1 proto-oncogene): inferred by curator [TRRUST]; PMID 18076876, 29087512
